Saccharomyces pastorianus CBS 1503: curated Gene Ontology annotations
Source: UniProt-GOA
Evidence codes: EXP inferred from experiment

cytoplasm (cellular component, GO:0005737)
- ERG10 (Acetyl-CoA acetyltransferase): located in, EXP PMID:2900076

acetyl-CoA C-acetyltransferase activity (molecular function, GO:0003985)
- ERG10: enables, EXP PMID:2900076
